Organism: Homo sapiens
Source: Gene Ontology annotations
Aspect: biological process
Evidence codes: IEA electronic annotation; IMP mutant phenotype

Genes annotated directly (3):
- NPY (neuropeptide Y): involved in, IEA
- HPRT1 (hypoxanthine phosphoribosyltransferase 1): involved in, IMP PMID:8643611
- ABAT (4-aminobutyrate aminotransferase): involved in, IEA

Further genes annotated to more specific terms (2):
PARK7, VPS35

GO term: positive regulation of dopamine metabolic process
Any process that activates or increases the frequency, rate or extent of the chemical reactions and pathways involving dopamine.
Identifier: GO:0045964
Synonyms: positive regulation of dopamine metabolism; up regulation of dopamine metabolic process; up-regulation of dopamine metabolic process; upregulation of dopamine metabolic process
Parent terms: is a positive regulation of amine metabolic process; is a regulation of dopamine metabolic process
Regulates: positively regulates dopamine metabolic process
Child terms with annotated genes: positive regulation of dopamine biosynthetic process (2)
